Organism: Drosophila melanogaster
Source: FlyBase phenotype annotations (phenotypic class, or the anatomical structure affected)

Genes whose perturbation gives this phenotype (4):
- jing (jing): jing<3> PMID:12015288
- pio (piopio): pio<2R-16> (embryonic stage) PMID:12973360
- dpy (dumpy): dpy<olvR> (embryonic stage) PMID:12973360
- wg (wingless): wg<l-12> (heat sensitive) PMID:12490551

Phenotype: adult visceral tracheal branch
Adult trachea that branches mainly from the lateral trunks and from the transverse connectives. It tracheates the viscera. One visceral trachea arises between spiracles 2 and 3, one or two between spiracles 3 and 4, one between spiracles 4 and 5, two between spiracles 6 and 7, 0-2 from the fourth transverse connective and one each from the fifth, sixth and seventh transverse connective. Smaller branches arise from the dorsal trunks.
Identifier: FBbt:00003070
Synonyms: visceral trachea
Parent terms: is a adult tracheal section; is a tracheal branch
